Organism: Homo sapiens
Source: Harmonizome dataset HMDB Metabolites of Enzymes
Set type: metabolite
Association: protein-metabolite associations by manual literature curation
Measurement: association by literature curation

Genes (34):
- APOA1 (apolipoprotein A1)
- APOA4 (apolipoprotein A4)
- APOA5 (apolipoprotein A5)
- APOB (apolipoprotein B)
- APOC3 (apolipoprotein C3)
- APOE (apolipoprotein E)
- CD36 (CD36 molecule (CD36 blood group))
- CEL (carboxyl ester lipase)
- CES1 (carboxylesterase 1)
- CETP (cholesteryl ester transfer protein)
- CPT1A (carnitine palmitoyltransferase 1A)
- CPT1B (carnitine palmitoyltransferase 1B)
- CPT2 (carnitine palmitoyltransferase 2)
- DGAT1 (diacylglycerol O-acyltransferase 1)
- DGAT2 (diacylglycerol O-acyltransferase 2)
- LIPA (lipase A, lysosomal acid type)
- LIPC (lipase C, hepatic type)
- LIPE (lipase E, hormone sensitive type)
- LIPF (lipase F, gastric type)
- LIPG (lipase G, endothelial type)
- LPL (lipoprotein lipase)
- MGLL (monoglyceride lipase)
- MOGAT1 (monoacylglycerol O-acyltransferase 1)
- MOGAT2 (monoacylglycerol O-acyltransferase 2)
- MOGAT3 (monoacylglycerol O-acyltransferase 3)
- MTTP (microsomal triglyceride transfer protein)
- P4HB (prolyl 4-hydroxylase subunit beta)
- PLB1 (phospholipase B1)
- PNLIP (pancreatic lipase)
- PNLIPRP1 (pancreatic lipase related protein 1)
- PNLIPRP2 (pancreatic lipase related protein 2 (gene/pseudogene))
- PNPLA3 (patatin like domain 3, 1-acylglycerol-3-phosphate O-acyltransferase)
- PNPLA4 (patatin like domain 4, phospholipase and triacylglycerol lipase)
- SLC27A1 (solute carrier family 27 member 1)

Gene list: TG(20:1(11Z)/20:4(5Z,8Z,11Z,14Z)/22:5(7Z,10Z,13Z,16Z,19Z))
Link: http://www.hmdb.ca/metabolites/HMDB50677
